Organism: Homo sapiens
Source: Enrichr library Rummagene transcription factors
Set type: gene sets mined from supplementary tables of open-access papers
Resource: https://rummagene.com/

Genes (40):
- ACTB (actin beta)
- AGRN (agrin)
- AKAP1 (A-kinase anchoring protein 1)
- ATXN7L1 (ataxin 7 like 1)
- CBX3 (chromobox 3)
- CCDC14 (coiled-coil domain containing 14)
- CDK5RAP2 (CDK5 regulatory subunit associated protein 2)
- CENATAC (centrosomal AT-AC splicing factor)
- COL5A1 (collagen type V alpha 1 chain)
- COPS7B (COP9 signalosome subunit 7B)
- CTDSPL (CTD small phosphatase like)
- DCTN5 (dynactin subunit 5)
- E2F3 (E2F transcription factor 3)
- EEIG1 (estrogen-induced osteoclastogenesis regulator 1)
- ENTPD4 (ectonucleoside triphosphate diphosphohydrolase 4)
- FLRT3 (fibronectin leucine rich transmembrane protein 3)
- FLVCR1 (FLVCR choline and heme transporter 1)
- FUBP1 (far upstream element binding protein 1)
- HOXB3 (homeobox B3)
- JARID2 (jumonji and AT-rich interaction domain containing 2)
- LNPEP (leucyl and cystinyl aminopeptidase)
- MBD3 (methyl-CpG binding domain protein 3)
- MIER2 (MIER family member 2)
- MLXIP (MLX interacting protein)
- MYB (MYB proto-oncogene, transcription factor)
- NCOA1 (nuclear receptor coactivator 1)
- OGT (O-linked N-acetylglucosamine (GlcNAc) transferase)
- ONECUT2 (one cut homeobox 2)
- PALLD (palladin, cytoskeletal associated protein)
- PHOSPHO2 (phosphatase, orphan 2)
- PLEKHB2 (pleckstrin homology domain containing B2)
- PPP1R3E (protein phosphatase 1 regulatory subunit 3E)
- PRRC2C (proline rich coiled-coil 2C)
- SELENOH (selenoprotein H)
- TMA7 (translation machinery associated 7 homolog)
- TMA7B (translation machinery associated 7 homolog B)
- TMEM256 (transmembrane protein 256)
- UBALD2 (UBA like domain containing 2)
- WASHC4 (WASH complex subunit 4)
- ZSCAN29 (zinc finger and SCAN domain containing 29)

Set: PMC3258128-supp Gkr715 nar-02838-a-2010-File008.pdf-30-ZNF692 ZNF692
Study: PMC3258128
